# Carnitine Palmitoyltransferase II Deficiency, Lethal Neonatal

Organism: Rattus norvegicus
Source: Rat Genome Database disease ontology annotations
Evidence codes: ISO sequence orthology

Genes annotated directly (1):
- Cpt2 (carnitine palmitoyltransferase 2): ISO from CTD; ISO from OMIM; ISO from ClinVar PMID:10090476

Identifier: DOID:9001501
Synonyms: Carnitine Palmitoyltransferase II Deficiency, Antenatal; Carnitine Palmitoyltransferase II Deficiency, Neonatal; CARNITINE PALMITOYL TRANSFERASE II DEFICIENCY, NEONATAL FORM; CPT2 Deficiency, Lethal Neonatal; CPT II Deficiency, Lethal Neonatal
Parent terms: is a carnitine palmitoyltransferase II deficiency; is a mitochondrial metabolism disease; is a Infant, Newborn, Diseases
